Organism: Homo sapiens
Source: ChEA3 tissue library, lung
Content: genes co-expressed with the factor in samples of this tissue

Co-expressed genes (300):
ZNF184, RPL5P10, TRAJ39, CRIP1P4, AP3M2, CTD-2302E22.1, TRAJ29, OR7E26P, RPL36P2, RPL7P53, RP11-972L6.2, RP11-316M21.9, RPL23AP73, RP3-412A9.12, SPTLC1P5, RP4-633I8.3, RPS27AP3, RP4-595K12.1, RP11-173A6.2, ACTN4P2, TRDJ1, SLC9A3P3, DHRS13, AC104651.2, HMCES,
RPS15AP40, AC093106.4, AC096775.2, RP11-402J7.2, RPL23AP59, BOLA2P3, TRAJ6, SERPINA11, RP1-272E8.1, GNAI2P1, RP11-810O3.2, RP1-27O5.3, RPL23AP30, RP11-373E16.1, RPL3P8, RPS7P4, SEC13P1, RP11-487E1.2, RP11-27M5.1, RP11-641C17.2, CNN2P1, TRBJ1-6, NACAP2, RPL22P11, ZBTB8OSP2,
SMTNL1, RPL39P38, TRAV6, PPIAP20, RPS10P27, ZCCHC18, RPS12P23, KRABD4, RP11-428J1.2, RP11-174O3.1, TRBV15, RPL18AP8, RPL7P61, RPS27P23, AC000089.3, C8orf44-SGK3, KRT18P51, RLF, TRDJ3, RPL34P18, IQCB1, RP4-612B18.1, H3P44, RPSAP3, OR6K1P,
COX10, UMAD1, RPL21P10, RPL12P33, NFYA, RPS7P10, TRBJ1-5, TRBV30, MRPS14, RPS27P15, EEF1GP5, GFI1, KLHDC3, ZFP1, SPMIP3, ZBTB2, RPS2P6, PLPBP, RP11-435F17.3, RPL12P42, BHLHE23, LYSMD2, DPM1, PPIAP9, RP11-744D14.1,
RPL21P71, FTLP17, ZNF700, ERICH6, RP3-507I15.1, ZNF569, RPL23AP52, RP6-24A23.6, SUPT3H, AC010468.1, CCDC197, RP1-223H12.5, TRAJ5, MRPL35P2, CASTOR1, CEP57, HSP90AB1, RP11-307I14.2, RP6-159A1.2, MAD2L2, FAM217B, RPL36AP21, TRAV8-6, FMO9P, DEK,
PDXP, HMGN4, RP11-440K22.1, IST1, TRAV21, KERA, PHF13, NRL, RP11-106M7.4, VPS16, SAP18, CNN2P4, PQBP1, AC006539.2, HDAC2, RP3-347M6.1, HMGB2, UBBP2, RP11-134E15.2, STMN1, TRBV7-3, TRBJ2-5, TRBV2, TMSB15B, WAPL,
GRID2IP, MYL6P3, SMC3, MRPL39, SAMD1, AL022237.3, PPP2CA, TMEM101, COX20P1, BUB3, RP1-228P16.7, RNPS1P1, RPSAP61, SP4, RP11-25I15.1, RP11-118H4.1, RP11-83J16.3, LRRC75B, AC097523.1, DNAJA1P2, VMO1, CCNH, PREP, CTD-2161E19.1, MED4,
TP53RK, S1PR4, FAM76B, IRS4, RP11-295P9.2, TRAJ33, GUSBP12, RP11-382J24.2, PRELID1P1, TRAV8-2, SF3B5, ACTR6, ZNF627, RPL34P1, RP11-889L3.4, HNRNPCP8, AC098831.4, DCTN3, RP11-1099M24.8, EIF3FP3, RNPS1, TMEM42, MKRN2, GCG, ATP5F1AP3,
ARMC10P1, PUM1, SLC71A1, RPL7P26, MTCO3P10, RPL5P8, DUS3L, CNBP, HNRNPC, SLC25A17, KMT5B, DBF4, TIFA, RP11-120B7.1, LTA, PSMD13, RP11-61N20.3, CH17-39B16.1, SLC25A19, PPP2R5D, ZW10, HAUS1, RRM1, MEAF6, ATG5,
ZNF473, SYS1, PDRG1, SRSF3, TRBJ2-2P, RP11-360D2.2, JAKMIP1, EIF4EP2, GPR25, GDPD4, SPCS2P4, UBE2G1, AC008914.1, TP53TG3GP, TRBV3-1, BTG1, SNRNP27, ALG6, MFAP1, SEPTIN3, SEPHS1, RP11-360O19.5, ID2, DHRS12, MARCHF5,
BTF3L4, AC090804.1, C2orf69, CRMP1, TMEM183A, H3C9P, TUBB, ABT1, ATP5F1B, TAF5, ANKRD49, HAX1, RPS6P25, RP11-274E7.2, CFAP20, PSME2P2, COX6C, RP11-339A7.1, MYNN, FBXL15, RPS2P48, TAF11, CSE1L, RIOK1, ZNF92,
PAX6, TCP1, SF3A3, TIMM29, UBASH3A, TCF19, PENK, GAPDHP39, RNF103-CHMP3, GPKOW, SDHB, NAP1L4, AC018463.5, CLPP, RP11-1217F2.21, MAGEB10, KLHDC8A, CTDP1, HMGN2, MYL6P5, RP11-1415C14.3, SLBP, CDC7, SRPK1, AC008280.1

Transcription factor: HSF2 (heat shock transcription factor 2)
